Organism: Homo sapiens
Source: Harmonizome dataset HPO Gene-Disease Associations
Set type: phenotype
Association: gene-phenotype associations by mapping disease genes to disease phenotypes
Measurement: association by data aggregation

Genes (991):
GRHPR, C1R, SLC19A2, SDCCAG8, PRTN3, SIGMAR1, HIC1, DLD, BBS5, SDHC, ARG1, CD2AP, RAG2, HRAS, STRA6, ZEB2, STAMBP, SMC1A, RXYLT1, ABCC6, ERCC4, LYZ, LRRFIP2, ELP1, FGF10,
PRCC, DCHS1, CLEC7A, AGTR1, CEP57, SHH, MAP2K1, CYP11B2, ELN, WFS1, WNT3, KIFBP, THOC6, NPHS1, MTRR, RPGRIP1, NSD2, RPS19, HEXB, SLC5A2, PEX12, FBXL4, RET, SMAD4, CTH,
GLA, COL5A1, PDE4D, SOX2, TNXB, EPCAM, GATM, HLA-DPB1, CUBN, PCK1, RPL5, GDF2, ARMC5, SEC63, B3GNT1, INPPL1, NBN, TMCO1, CPT2, B4GALNT1, ABCD1, FUS, VHL, MED12, TCTN2,
EXT1, NEK8, ALS2, OCLN, ARVCF, ALG1, SPG11, PCCA, GNAS, PIGN, LRP2, CD96, FLNB, IFT122, TAT, ATP5F1E, ERCC6, MT-TE, PEX16, KLLN, COQ6, COX6B1, CAMKMT, HNF1B, BBS1,
PLOD1, ERBB3, GBA1, SLC36A2, KIF1A, MLH3, APRT, SMOC1, CCDC8, ARSA, WDR11, VPS13A, SERAC1, PAX1, HADHB, HBB, SNAI2, CDKN1B, LZTFL1, BAZ1B, TMEM67, RAB40AL, LTBP4, ZNF423, HDAC4,
DNAJC19, ACE, ACADM, NHERF1, CEP164, AP5Z1, SLITRK6, FGF17, SLC4A1, TBX1, RPS29, SALL4, AGXT, DHTKD1, CYP11B1, KIF5A, FAM20C, SLC4A4, DCC, FGA, DGKE, APOA1, RBBP8, GALNT3, ALG8,
BDNF, TFE3, KL, PIK3CA, RAPSN, AAGAB, RRM2B, SMARCA4, SHANK3, KRT17, MCPH1, FXYD2, PORCN, PSAP, AHI1, PTPRO, FOS, DHCR7, OTX2, TFAP2A, NR5A1, ATXN3, CHN1, WNT5A, ITGA3,
SARS2, NPHS2, CCN2, PAH, PEX2, ALPL, RPS26, PGAM2, HSD3B2, MESP2, PLCD1, SRCAP, GLB1, SLC1A1, SIX1, CYP21A2, KDM6A, NSUN2, FEZF1, RBM8A, COL4A1, AVPR2, RPL26, PHGDH, MT-TK,
REN, TBL2, FMO3, B3GLCT, CLCN5, AUH, AQP2, CRTAP, MAP2K2, PRDM16, WNT7A, POMT1, TBC1D20, PTDSS1, MAFB, SIX5, GATA4, PTPN3, MAMLD1, ARID1A, FANCF, MKKS, NR0B1, SLC52A2, SLC34A1,
GALNS, SMARCAL1, COL3A1, GPC4, MBTPS2, SPG7, NPHP3, SPRY4, ENG, LDHA, MASP1, C1QB, CBS, IL17F, DLL3, FLVCR1, ARID1B, TBX15, PRODH, MPC1, FAH, MCEE, HSPG2, MT-ND5, ADA,
SMARCB1, BBS9, G6PC1, SALL1, GRIP1, CCNQ, ATL1, NOTCH2, GP1BB, ABCC2, MT-CO1, IGHMBP2, CPT1A, WASHC5, ATP7B, CEP83, ACP5, ZNF592, TSC2, BCOR, COG6, GNS, PLOD2, PGK1, YAP1,
SUMF1, IL17RD, RIPK4, RTN2, TMEM138, DIS3L2, COA5, MCCC2, MT-TL1, ORC6, TMEM70, ATRX, COL1A1, KCNE5, HADHA, LFNG, NECTIN1, ATP6V1B1, CPS1, RFXANK, CASP10, PIGT, RAB18, SDHB, CDT1,
AMMECR1, ISCU, PYGM, CTNNB1, IFT80, TACO1, TMEM231, EYA1, SLC9A6, SLX4, IL7R, PEX14, SPAST, AGK, PEX1, RTEL1, FUZ, HDAC8, KCNQ1OT1, PKHD1, ACAD9, B3GALNT2, FANCC, DMPK, FGFR2,
BSND, SOX11, STX16, TBX6, RNF139, COX14, JAM3, PMM2, IFT172, FOXF1, POMGNT1, NPHP4, KIF1B, PPM1B, GNA11, SOX10, LETM1, POLG, CDC73, CA2, ACTG1, SLC49A4, BRCA2, NR3C1, HPSE2,
PCCB, ETFDH, INVS, ASAH1, FANCI, APOL1, BMPR1A, C1QA, CYP27B1, IL10, CEP41, NFIX, SLC17A5, TERT, GATA3, EPG5, VANGL2, RAB3GAP1, DGUOK, FKTN, SCARB2, FKBP14, GNAS-AS1, FGFR1, LMX1B,
TACR3, AMER1, CYP11A1, PEX26, LRP4, LCAT, BSCL2, CACNA1D, ACVRL1, GALE, TSC1, PHKA1, SOX9, FMR1, SLC22A12, LIPN, COQ2, ITGA8, CFI, GABRD, VAMP7, WRAP53, HSD17B3, RAB23, SLC12A1,
HMOX1, NSMF, MARS2, HCCS, IRF5, AP2S1, KRAS, PAX6, HYLS1, STAR, MT-TF, BCR, DKC1, ATXN1, AKT3, XPNPEP3, TERC, FERMT1, PEX6, KCNJ5, RAD51C, SDHD, FREM2, IDH2, TTC8,
ALDH4A1, CIITA, CHRM3, HIRA, CTNS, INF2, ABCD3, CLMP, SLC2A2, HESX1, ETFA, NOTCH3, OFD1, FASTKD2, HMBS, PKD1, SLC6A20, RAF1, MT-TS1, GDF3, KIF7, PANK2, REEP2, TTC21B, ARL6,
NEK1, PIEZO1, LIG4, USB1, LPIN2, HLCS, FLCN, NSDHL, HS6ST1, PNP, ZFYVE26, NAGA, IL17RA, SBDS, SMARCE1, BUB1B, DDHD2, RPL15, D2HGDH, IGF2, SULF1, SF3B4, AXIN1, MT-TQ, RBM10,
FN1, TP63, MNX1, PUF60, EVC2, GATA6, NPHP1, WRN, IFIH1, PEX10, CHD7, RETREG1, PEX3, FARS2, PDGFRB, FOXC2, IQCB1, ITGA6, ATPAF2, ACADVL, PIK3R1, FANCD2, TNFRSF11B, CREBBP, LIMK1,
ACSF3, RFC2, CYP24A1, CRKL, FOXC1, PLCE1, NEU1, SEMA3A, MSH2, ATP7A, CLCNKB, AMT, SLC3A1, C1QC, ITGB4, PDSS2, WT1, HOXD13, CILK1, EFEMP2, CLDN16, LMNB1, BBS7, PSTPIP1, HIBCH,
GDF6, C3, HCFC1, SLC12A3, RAB3GAP2, OCRL, BBIP1, PEPD, HBA1, HPS1, KANSL1, FBLN5, COL18A1, GJA1, HMGA2, ADAMTS13, PLG, PFKM, LEMD3, ROBO2, NLRP3, GCSH, FGF23, ACTB, GTF2I,
PRNP, ZMPSTE24, ATP6V0A4, TBC1D24, STAT4, TINF2, ARX, HPRT1, BAX, ANTXR1, PEX11B, CTC1, G6PC3, DNASE1L3, LRIG2, HLA-DRB1, FOXI1, NOD2, WDR19, PEX19, HOGA1, IL12RB2, LPIN1, TRIM37, ASXL1,
SKIC3, AMN, NELFA, PQBP1, RPGRIP1L, SUCLG1, OTC, EBP, COX10, EHMT1, COX7B, RPS17, LAMB2, TCN2, DUSP6, RMND1, COL5A2, FLRT3, SFTPC, GBA2, PDGFRL, PROKR2, RECQL4, CUL4B, CFTR,
GLYCTK, ABCA12, ABCD4, PIK3R2, ANOS1, ERCC8, TCTN3, SCNN1G, POMGNT2, MTHFR, MOCS1, MLH1, KCNJ10, SUCLA2, IDS, SRD5A2, RPL35A, UPB1, AVP, TWIST2, UMOD, HTRA1, COL7A1, TMEM216, GNPTAB,
SRY, PRKCSH, FNBP4, PTEN, CD151, LRP5, PDE6D, UQCC2, RIN2, ATXN10, MUC1, INSR, MAP3K1, SLC2A9, PIGO, PTPN22, STS, POMK, AXIN2, PC, POU6F2, PRPS1, AKT1, COL4A3, TRIM32,
PEX5, ALMS1, TBP, SACS, FGFR3, VANGL1, MT-TS2, HBA2, GLIS2, NRAS, ARHGDIA, SETD5, PAFAH1B1, NME1, EHHADH, MMAB, BTD, MT-ND1, ORC4, BRIP1, CYP27A1, RPS10, FANCA, B9D2, ATXN2,
SCNN1A, SUOX, IDUA, CDK4, ACSL4, ROR2, GTF2IRD1, KCNAB2, KCTD1, LHX1, CDC6, IFT140, FANCE, MYD88, SLC20A2, FBN1, MTR, TGFBR2, ESCO2, APOE, LMBRD1, LARGE1, FUCA1, PKD2, ETFB,
RPS7, CCBE1, AGPAT2, MEOX1, SLC37A4, BBS4, MT-CO2, VPS33B, GBE1, FAM20A, PINK1, INSL3, FH, TGM1, GATA1, ALOX12B, PMS1, SMC3, APC, MT-TW, RAD54B, CD59, AGT, PRKCD, VIPAS39,
VDR, IFT27, CHMP2B, NAGLU, FLNA, NIPAL4, MYH9, CAV1, COL14A1, DLG3, SLC7A7, DSE, ARSB, RARB, BTK, DYNC2H1, MID1, SC5D, MKS1, SOX17, GLDC, HGD, DBH, MSH6, SPINK5,
H19, ATR, REEP1, NSD1, DNA2, JAG1, SLC7A9, RFXAP, PAX2, RPL11, MCC, SLC46A1, ALDOB, SLC6A19, SQSTM1, GLI3, PTCH1, CASR, UFD1, CTLA4, TGFB1, MMUT, SETBP1, PIGA, SOX3,
CHST14, ETHE1, PEX13, WAS, ADA2, CUL7, KAT6B, TBX22, STRADA, COL4A5, TRPC6, POR, RYR1, DHODH, SEMA3E, LMNB2, TK2, CCND2, HGSNAT, CHRND, GALT, FANCL, COQ8B, ASL, PHYH,
MT-TH, CFH, CSPP1, DHCR24, HYAL1, FIG4, CLDN19, ARNT2, CYP4F22, TRPS1, RAI1, PTPN11, INPP5E, FLII, TREM2, FKRP, CLIP2, AR, GUCY2D, CC2D2A, MITF, UBA1, KMT2D, EVC, DCLRE1C,
RNU4ATAC, PTPRJ, OBSL1, PROK2, SNAP29, CDKN1C, POLA1, CYP7B1, HADH, CISD2, RAG1, ORC1, RAD21, YWHAE, CD320, WIPF1, IFT43, MEFV, TNFRSF1A, TMEM237, MAPK1, CHRNA1, PREPL, ERLIN2, XDH,
AASS, CFHR5, MT-ND4, ACTG2, CARD9, MT-ND6, WDPCP, COMT, BMP4, PTPN12, NT5C3A, FANCG, DYNC2I1, MOCS2, MDM2, NOP10, FRAS1, COL4A4, UROS, TNFRSF11A, FGF20, CHRNG, FANCB, MMADHC, TRAF3IP2,
B9D1, HSPD1, NAA10, MYO1E, BCS1L, CRPPA, PTH1R, SLCO5A1, FA2H, HES7, IL2RG, DYNC2I2, FAM111A, ANKS6, FGF8, SLC16A12, GLIS3, UMPS, BMPER, PAPSS2, MRPS22, SIX6, WNT4, EFNB1, PIGL,
BBS12, CEP290, RPS24, MET, PEX7, SKI, NIPBL, PGM3, TBX3, CLCNKA, OGG1, PIEZO2, TP53, SLC5A1, TLR4, BBS10, HSD17B4, PET100, SLC34A3, TTR, POMT2, AIP, SERPINH1, AGGF1, PCNT,
NF1, RMRP, GJC2, NIPA1, FAN1, BUB3, FAT4, STAT1, MT-CO3, HNF1A, PLP1, WDR35, CP, RXFP2, IVD, SI, PITX2, MCCC1, BUB1, OXCT1, LMNA, EP300, IL23R, C4A, GUSB,
MPST, WWOX, PHEX, BBS2, EIF2AK3, GSN, ACTN4, STK11, TRPV4, FTCD, SERPINA1, GCDH, SLC25A20, FANCM, PMS2, COX20, SCNN1B, ACADS, HLA-B, RFX5, PALB2, TREX1, SGSH, HOXA13, IGHV4-34,
PLEC, GPC3, ZIC3, TYROBP, PCK2, HMGCL, NHP2, KISS1R, UBR1, MMAA, MMACHC, CCR6, BRAF, KCNJ1, CCDC22, SLC26A4

Gene set: abnormality of the urinary system
An abnormality of the urinary system. (Human Phenotype Ontology, HP_0000079)
Link: http://compbio.charite.de/hpoweb/showterm?id=HP:0000079
